G protein-coupled receptor signaling pathway
Saccharomyces cerevisiae S288C, Gene Ontology annotations

The series of molecular signals initiated by a ligand binding to its receptor, in which the activated receptor promotes the exchange of GDP for GTP on the alpha-subunit of an associated heterotrimeric G-protein complex. The GTP-bound activated alpha-G-protein then dissociates from the beta- and gamma-subunits to further transmit the signal within the cell. The pathway begins with receptor-ligand interaction, and ends with regulation of a downstream cellular process. The pathway can start from the plasma membrane, Golgi or nuclear membrane.

Identifier: GO:0007186
Synonyms: G protein coupled receptor protein signaling pathway; G protein coupled receptor protein signalling pathway; G-protein coupled receptor protein signal transduction; G-protein coupled receptor protein signaling pathway; G-protein coupled receptor signalling pathway; G-protein-coupled receptor protein signalling pathway
Parent terms: is a signal transduction
Child terms with annotated genes: adenylate cyclase-modulating G protein-coupled receptor signaling pathway (13)
Aspect: biological process
Evidence codes: IBA biological aspect of ancestor; IEA electronic annotation; IMP mutant phenotype; IPI physical interaction

Genes annotated directly (4):
- ASC1 (40S ribosomal protein RACK1 ASC1): involved in, IMP PMID:17591772; IPI with GPA2 PMID:17591772; IEA
- STE18 (Ste18p): involved in, IEA; IBA
- GPR1 (Gpr1p): involved in, IPI with GPA2 PMID:9388468; IMP PMID:9524122; IPI with GPA2 PMID:9524122
- STE4 (G protein subunit beta): involved in, IBA

Genes annotated directly: involved in, IEA (4):
- GPA2 (guanine nucleotide-binding protein subunit alpha)
- STE3 (Ste3p)
- GPA1 (guanine nucleotide-binding protein subunit alpha)
- STE2 (alpha-factor pheromone receptor STE2)

Further genes annotated to more specific terms (11):
- RAS1 (Ras family GTPase RAS1)
- IRA1 (GTPase-activating protein IRA1)
- TPK1 (cAMP-dependent protein kinase catalytic subunit TPK1)
- TPK3 (cAMP-dependent protein kinase catalytic subunit TPK3)
- CYR1 (adenylate cyclase)
- TPK2 (cAMP-dependent protein kinase catalytic subunit TPK2)
- BCY1 (cAMP-dependent protein kinase regulatory subunit BCY1)
- PDE2 (3',5'-cyclic-nucleotide phosphodiesterase PDE2)
- IRA2 (Ras GTPase activating protein IRA2)
- PDE1 (3',5'-cyclic-nucleotide phosphodiesterase PDE1)
- RGS2 (GTPase-activating protein RGS2)
